DLX6
Homo sapiens, Harmonizome dataset Pathway Commons Protein-Protein Interactions

distal-less homeobox 6. This gene encodes a member of a homeobox transcription factor gene family similiar to the Drosophila distal-less gene. This family is comprised of at least 6 different members that encode proteins with roles in forebrain and craniofacial development. This gene is in a tail-to-tail configuration with another member of the family on the long arm of chromosome 7. [provided by RefSeq, Jul 2008] (NCBI Entrez Gene Database, 1750)

Link: http://www.ncbi.nlm.nih.gov/gene/1750
Set type: interacting protein
Association: protein-protein associations from low-throughput or high-throughput protein-protein interaction data
Measurement: association by data aggregation

Genes (2):
HSP90AA1 HSP90AB1
